ZNF835
Homo sapiens, miEAA, miRTarBase mature

microRNAs (22):
- hsa-miR-939-3p
- hsa-miR-4649-5p
- hsa-miR-4486
- hsa-miR-766-3p
- hsa-miR-6512-3p
- hsa-miR-6086
- hsa-miR-455-3p
- hsa-miR-6849-3p
- hsa-miR-5186
- hsa-miR-4793-3p
- hsa-miR-6720-5p
- hsa-miR-7112-3p
- hsa-miR-7703
- hsa-miR-4537
- hsa-miR-508-5p
- hsa-miR-377-5p
- hsa-miR-6890-3p
- hsa-miR-6516-5p
- hsa-miR-6499-3p
- hsa-miR-6729-5p
- hsa-miR-661
- hsa-miR-4711-5p
